# TGA9 binding targets

Organism: Arabidopsis thaliana
Source: Plant Cistrome DAP-seq (O'Malley et al. 2016)
Assay: DAP-seq on native, methylated leaf genomic DNA
Peaks: 4355
Target rule: peak summit from 1,000 bp upstream to 200 bp downstream of the gene start

Genes with a peak near their start (1761):
4CL1, 4CL2, A/N-InvA, AACT1, AAE14, AAH, AAP7, ABC4, ABCA3, ABCA7, ABCB19, ABCB21, ABCB28, ABCB3, ABCC5, ABCC8, ABCG17, ABCG25, ABCG34, ABCG40, ABCI17, ABCI19, ABCI21, ABIL1, ABO3,
ABO6, ACA2, ACA5, ACDO1, ACR11, ACR12, ACR6, ACX2, ADK, AER, AGC1.5, AGC2-1, AGL14, AGL30, AGL46, AGL8, AGT2, AILP1, AlaAT1, ALDH2C4, ALF4, ALKBH2, ALP, ALPHA-VPE, ALS3,
AMSH1, AMT1;5, AMT2, AMY3, ANK1, ANTR2, AP3, APG5, APG8A, APK1A, APK2B, APR2, APR3, ARAD2, ARD3, ARGOS, ARI11, ARI15, ARL, ARP8, ARR9, ASD1, ASG3, ASIL2, ASY3,
AT1G01225, AT1G02020, AT1G02660, AT1G02670, AT1G02810, AT1G02990, AT1G03140, AT1G03150, AT1G03260, AT1G03270, AT1G03670, AT1G03810, AT1G03940, AT1G04420, AT1G04700, AT1G05785, AT1G05805, AT1G06000, AT1G06010, AT1G06030, AT1G06070, AT1G06860, AT1G07030, AT1G07210, AT1G07280,
AT1G07870, AT1G08210, AT1G08670, AT1G09200, AT1G09660, AT1G09800, AT1G09820, AT1G10020, AT1G10150, AT1G11230, AT1G11300, AT1G11320, AT1G11480, AT1G11880, AT1G12050, AT1G12423, AT1G12451, AT1G13160, AT1G13470, AT1G13640, AT1G14330, AT1G14670, AT1G15120, AT1G15470, AT1G15830,
AT1G16500, AT1G16670, AT1G16790, AT1G16870, AT1G17450, AT1G17615, AT1G17850, AT1G17860, AT1G18335, AT1G18770, AT1G18773, AT1G19200, AT1G19880, AT1G19960, AT1G20132, AT1G20490, AT1G20500, AT1G20810, AT1G20970, AT1G21510, AT1G21610, AT1G21670, AT1G21680, AT1G22060, AT1G22110,
AT1G22600, AT1G22810, AT1G22830, AT1G22900, AT1G23040, AT1G23440, AT1G24530, AT1G24580, AT1G25375, AT1G25550, AT1G26090, AT1G26200, AT1G26762, AT1G26900, AT1G27050, AT1G27060, AT1G27150, AT1G27420, AT1G27921, AT1G28720, AT1G29060, AT1G29120, AT1G29640, AT1G30170, AT1G30580,
AT1G30630, AT1G30640, AT1G31150, AT1G31760, AT1G31790, AT1G32172, AT1G33430, AT1G33820, AT1G34030, AT1G34050, AT1G34420, AT1G34580, AT1G44000, AT1G44960, AT1G46554, AT1G48750, AT1G48820, AT1G48960, AT1G49330, AT1G49850, AT1G50450, AT1G50590, AT1G50732, AT1G50980, AT1G51210,
AT1G51355, AT1G51540, AT1G51645, AT1G52325, AT1G52590, AT1G52600, AT1G52680, AT1G53010, AT1G53025, AT1G53400, AT1G53660, AT1G54310, AT1G55220, AT1G55230, AT1G55590, AT1G56085, AT1G56145, AT1G56270, AT1G58265, AT1G58310, AT1G59790, AT1G59885, AT1G60080, AT1G60095, AT1G60130,
AT1G60380, AT1G61370, AT1G61970, AT1G62181, AT1G62420, AT1G62870, AT1G63240, AT1G63290, AT1G63860, AT1G63880, AT1G64120, AT1G64130, AT1G64255, AT1G65240, AT1G65250, AT1G65720, AT1G66110, AT1G67105, AT1G67250, AT1G67540, AT1G67855, AT1G67875, AT1G68500, AT1G68526, AT1G68670,
AT1G69170, AT1G69800, AT1G69890, AT1G70380, AT1G70740, AT1G71180, AT1G71210, AT1G71840, AT1G72125, AT1G72230, AT1G72390, AT1G72800, AT1G72820, AT1G73180, AT1G73210, AT1G73390, AT1G73560, AT1G73570, AT1G73875, AT1G73885, AT1G73980, AT1G74140, AT1G74240, AT1G74830, AT1G75280,
AT1G75730, AT1G75740, AT1G76010, AT1G76020, AT1G76360, AT1G76600, AT1G76800, AT1G77220, AT1G77405, AT1G77640, AT1G77780, AT1G77810, AT1G77932, AT1G78020, AT1G78230, AT1G78410, AT1G78865, AT1G78910, AT1G79160, AT1G79710, AT1G80530, AT1G80850, AT1G80910, AT2G01023, AT2G01422,
AT2G01580, AT2G01630, AT2G01640, AT2G02410, AT2G02610, AT2G03300, AT2G03740, AT2G04395, AT2G06500, AT2G08986, AT2G10260, AT2G12461, AT2G12462, AT2G13125, AT2G13272, AT2G14290, AT2G15320, AT2G15695, AT2G16980, AT2G17670, AT2G17695, AT2G17710, AT2G18190, AT2G18240, AT2G18520,
AT2G19410, AT2G20250, AT2G20360, AT2G20670, AT2G21340, AT2G21690, AT2G21700, AT2G21760, AT2G21960, AT2G22145, AT2G22180, AT2G22530, AT2G22610, AT2G22880, AT2G23171, AT2G23200, AT2G23890, AT2G24140, AT2G24230, AT2G24440, AT2G24550, AT2G25310, AT2G25737, AT2G27330, AT2G27340,
AT2G27389, AT2G27480, AT2G27660, AT2G28200, AT2G28480, AT2G28940, AT2G29260, AT2G29430, AT2G29628, AT2G29770, AT2G29780, AT2G29800, AT2G29810, AT2G31670, AT2G31690, AT2G31740, AT2G31945, AT2G32795, AT2G32905, AT2G32910, AT2G33260, AT2G33350, AT2G33490, AT2G33640, AT2G33690,
AT2G34340, AT2G34355, AT2G35310, AT2G35605, AT2G35820, AT2G35840, AT2G35880, AT2G36030, AT2G36140, AT2G36145, AT2G36200, AT2G36261, AT2G36300, AT2G36632, AT2G36780, AT2G37140, AT2G37195, AT2G37240, AT2G37370, AT2G37750, AT2G37810, AT2G37960, AT2G38010, AT2G38510, AT2G39000,
AT2G39170, AT2G39210, AT2G39390, AT2G39400, AT2G39430, AT2G39782, AT2G39865, AT2G39870, AT2G39950, AT2G40400, AT2G40430, AT2G40600, AT2G41020, AT2G41130, AT2G41190, AT2G41342, AT2G41550, AT2G41600, AT2G41610, AT2G41710, AT2G42150, AT2G42365, AT2G42750, AT2G42955, AT2G43090,
AT2G43120, AT2G43390, AT2G43480, AT2G44020, AT2G44030, AT2G44300, AT2G44304, AT2G44310, AT2G44800, AT2G45040, AT2G45406, AT2G46290, AT2G46300, AT2G46360, AT2G46375, AT2G46520, AT2G46550, AT2G46630, AT2G46995, AT2G47010, AT2G47640, AT2G47710, AT2G47720, AT2G47740, AT2G47890,
AT2G48030, AT3G01160, AT3G01170, AT3G01329, AT3G01570, AT3G01572, AT3G01850, AT3G01860, AT3G02120, AT3G02330, AT3G02335, AT3G02340, AT3G02370, AT3G02420, AT3G02430, AT3G02960, AT3G03080, AT3G03180, AT3G03280, AT3G03290, AT3G03410, AT3G03420, AT3G03790, AT3G04130, AT3G04320,
AT3G04650, AT3G04732, AT3G05080, AT3G05155, AT3G05260, AT3G05700, AT3G05770, AT3G05937, AT3G06070, AT3G06210, AT3G06320, AT3G06480, AT3G06590, AT3G06750, AT3G06870, AT3G07760, AT3G08670, AT3G08780, AT3G08790, AT3G09010, AT3G09540, AT3G09550, AT3G10510, AT3G10750, AT3G11100,
AT3G11110, AT3G11165, AT3G11395, AT3G11530, AT3G11560, AT3G11780, AT3G11800, AT3G11825, AT3G11830, AT3G12130, AT3G12430, AT3G12440, AT3G12460, AT3G12545, AT3G12870, AT3G13223, AT3G13224, AT3G13310, AT3G13335, AT3G13340, AT3G13525, AT3G13930, AT3G14067, AT3G14160, AT3G14170,
AT3G14380, AT3G14880, AT3G14910, AT3G15180, AT3G15520, AT3G15548, AT3G15550, AT3G15920, AT3G15930, AT3G15940, AT3G16280, AT3G16560, AT3G16990, AT3G17152, AT3G17830, AT3G17940, AT3G17950, AT3G18350, AT3G18860, AT3G19895, AT3G20010, AT3G20340, AT3G20555, AT3G20640, AT3G20690,
AT3G20898, AT3G21215, AT3G21460, AT3G21590, AT3G21600, AT3G21781, AT3G22235, AT3G22410, AT3G22440, AT3G22560, AT3G22670, AT3G22690, AT3G22723, AT3G22770, AT3G23060, AT3G23080, AT3G23700, AT3G24180, AT3G24517, AT3G24518, AT3G25290, AT3G25597, AT3G25727, AT3G26130, AT3G26360,
AT3G26470, AT3G27360, AT3G27400, AT3G27680, AT3G27831, AT3G27884, AT3G28040, AT3G28330, AT3G28370, AT3G28430, AT3G28510, AT3G28590, AT3G29033, AT3G29075, AT3G29230, AT3G29240, AT3G30160, AT3G42148, AT3G42150, AT3G42160, AT3G44190, AT3G45050, AT3G45310, AT3G45530, AT3G46020,
AT3G46080, AT3G46470, AT3G47370, AT3G47830, AT3G48237, AT3G48240, AT3G48390, AT3G48480, AT3G49140, AT3G49190, AT3G49790, AT3G49820, AT3G49970, AT3G49980, AT3G50650, AT3G50651, AT3G50845, AT3G50850, AT3G50860, AT3G50910, AT3G51200, AT3G51980, AT3G51990, AT3G52040, AT3G52060,
AT3G52070, AT3G52690, AT3G52760, AT3G53040, AT3G53380, AT3G53390, AT3G53400, AT3G53402, AT3G54000, AT3G54190, AT3G54510, AT3G54680, AT3G55140, AT3G55680, AT3G55690, AT3G56140, AT3G57020, AT3G57570, AT3G57970, AT3G58320, AT3G58440, AT3G58450, AT3G59150, AT3G59270, AT3G59330,
AT3G59580, AT3G59765, AT3G60200, AT3G60480, AT3G60490, AT3G60790, AT3G61035, AT3G61260, AT3G61270, AT3G61750, AT3G61755, AT3G62422, AT3G62570, AT3G62710, AT3G62780, AT3G62860, AT3G62988, AT3G63020, AT3G63233, AT4G00005, AT4G00085, AT4G00752, AT4G00893, AT4G00895, AT4G00905,
AT4G01140, AT4G01810, AT4G02320, AT4G02450, AT4G02940, AT4G03010, AT4G03150, AT4G03540, AT4G03610, AT4G05497, AT4G07965, AT4G08210, AT4G08330, AT4G08550, AT4G08967, AT4G09750, AT4G10500, AT4G10940, AT4G11190, AT4G11210, AT4G11350, AT4G11355, AT4G11990, AT4G12115, AT4G12370,
AT4G12830, AT4G13010, AT4G13030, AT4G13180, AT4G13530, AT4G14490, AT4G14500, AT4G14600, AT4G14620, AT4G14622, AT4G14720, AT4G14900, AT4G15010, AT4G15020, AT4G15620, AT4G15740, AT4G15955, AT4G16140, AT4G16447, AT4G16630, AT4G16745, AT4G16748, AT4G17200, AT4G17215, AT4G17540,
AT4G17612, AT4G17900, AT4G18820, AT4G18920, AT4G19140, AT4G19420, AT4G19570, AT4G19760, AT4G20080, AT4G20230, AT4G20250, AT4G20760, AT4G21240, AT4G21310, AT4G21926, AT4G22285, AT4G22592, AT4G22630, AT4G22820, AT4G23530, AT4G23620, AT4G23880, AT4G23882, AT4G24100, AT4G24160,
AT4G24530, AT4G24630, AT4G25040, AT4G25180, AT4G25620, AT4G26095, AT4G26240, AT4G26310, AT4G26410, AT4G26450, AT4G26480, AT4G27900, AT4G28380, AT4G28790, AT4G28800, AT4G28815, AT4G28890, AT4G29200, AT4G29640, AT4G29850, AT4G29905, AT4G30060, AT4G30260, AT4G30490, AT4G30500,
AT4G30993, AT4G31330, AT4G31510, AT4G32295, AT4G32378, AT4G32380, AT4G32480, AT4G32750, AT4G32760, AT4G33560, AT4G33770, AT4G33905, AT4G33980, AT4G34140, AT4G34180, AT4G34630, AT4G34840, AT4G35130, AT4G35170, AT4G35360, AT4G35670, AT4G35720, AT4G35980, AT4G36550, AT4G36600,
AT4G36790, AT4G36820, AT4G36850, AT4G37409, AT4G37420, AT4G37480, AT4G37830, AT4G37895, AT4G38030, AT4G38040, AT4G38280, AT4G38310, AT4G38401, AT4G38405, AT4G38410, AT4G38480, AT4G38810, AT5G01030, AT5G01070, AT5G01542, AT5G01760, AT5G02025, AT5G02090, AT5G02530, AT5G02570,
AT5G02580, AT5G02615, AT5G02811, AT5G02860, AT5G03010, AT5G03100, AT5G03350, AT5G03400, AT5G03406, AT5G03820, AT5G03830, AT5G03980, AT5G04020, AT5G04270, AT5G04460, AT5G04500, AT5G04730, AT5G04750, AT5G05220, AT5G05230, AT5G05250, AT5G05300, AT5G05310, AT5G05330, AT5G05550,
AT5G06220, AT5G07090, AT5G07170, AT5G07600, AT5G07860, AT5G07870, AT5G09370, AT5G09800, AT5G09820, AT5G09840, AT5G10340, AT5G10980, AT5G11280, AT5G11870, AT5G11930, AT5G11980, AT5G11990, AT5G13760, AT5G13900, AT5G14011, AT5G14080, AT5G14120, AT5G14390, AT5G14470, AT5G14530,
AT5G14980, AT5G14990, AT5G15120, AT5G15220, AT5G15500, AT5G15510, AT5G16140, AT5G16375, AT5G16740, AT5G16980, AT5G17000, AT5G17073, AT5G17090, AT5G17100, AT5G17700, AT5G17750, AT5G18190, AT5G18200, AT5G18320, AT5G18340, AT5G18450, AT5G18790, AT5G18850, AT5G18980, AT5G19240,
AT5G20580, AT5G21125, AT5G22070, AT5G22140, AT5G22150, AT5G22210, AT5G22270, AT5G22450, AT5G22490, AT5G22560, AT5G23405, AT5G23890, AT5G24060, AT5G24206, AT5G24210, AT5G24480, AT5G24490, AT5G24580, AT5G24810, AT5G24820, AT5G25070, AT5G25080, AT5G25840, AT5G25930, AT5G26060,
AT5G26070, AT5G26110, AT5G27760, AT5G32440, AT5G35100, AT5G35526, AT5G35690, AT5G35695, AT5G35735, AT5G35910, AT5G37340, AT5G37350, AT5G37430, AT5G37690, AT5G37980, AT5G38000, AT5G38200, AT5G38460, AT5G38500, AT5G39350, AT5G39730, AT5G39770, AT5G39970, AT5G40290, AT5G40660,
AT5G40670, AT5G40945, AT5G41050, AT5G41060, AT5G41850, AT5G41860, AT5G41890, AT5G42500, AT5G42510, AT5G42570, AT5G42680, AT5G43020, AT5G43211, AT5G43540, AT5G43550, AT5G44400, AT5G44410, AT5G44440, AT5G44568, AT5G44569, AT5G44760, AT5G45180, AT5G45200, AT5G45630, AT5G45690,
AT5G45700, AT5G46020, AT5G46295, AT5G46595, AT5G46915, AT5G46920, AT5G47180, AT5G47190, AT5G47590, AT5G48690, AT5G49525, AT5G49540, AT5G49555, AT5G49560, AT5G49860, AT5G49990, AT5G50370, AT5G50460, AT5G51110, AT5G51280, AT5G51310, AT5G51830, AT5G52220, AT5G52430, AT5G52547,
AT5G52750, AT5G52950, AT5G52960, AT5G53440, AT5G53490, AT5G54540, AT5G54760, AT5G54860, AT5G54865, AT5G54870, AT5G54980, AT5G55040, AT5G55045, AT5G55135, AT5G55570, AT5G55950, AT5G56190, AT5G56800, AT5G57567, AT5G57650, AT5G57655, AT5G58620, AT5G58800, AT5G58990, AT5G59230,
AT5G59740, AT5G59770, AT5G59990, AT5G60250, AT5G60400, AT5G61050, AT5G61190, AT5G61820, AT5G61830, AT5G62580, AT5G62760, AT5G62770, AT5G62820, AT5G63080, AT5G63085, AT5G63120, AT5G63130, AT5G63190, AT5G63290, AT5G63300, AT5G64170, AT5G64180, AT5G64230, AT5G64480, AT5G64490,
AT5G64500, AT5G64550, AT5G64552, AT5G64650, AT5G64910, AT5G64970, AT5G64980, AT5G65120, AT5G65130, AT5G65260, AT5G65533, AT5G65535, AT5G65540, AT5G65925, AT5G66050, AT5G66270, AT5G66330, AT5G66340, AT5G66480, AT5G66740, AT5G66770, AT5G66780, AT5G66790, AT5G66910, AT5G67010,
AT5G67020, AT5G67130, AT5G67200, AT5G67220, AT5G67410, ATAF1, ATAF2, AtATG18a, ATATH8, ATG8B, ATG8E, ATG8G, ATK3, ATL5, ATLP-1, ATP3, ATRER1A, ATS1, AtS40-3, ATS9, ATSYTF, ATTPPA, ATZW10, AUG1, B70,
BAK1, BAM4, BAP2, BBD1, BBX12, BBX27, BEE2, BGLU4, bHLH071, BHLH92, BIP1, BIP2, BMY3, BOR4, BPC3, BPM1, BRU6, BRXL1, BRXL4, BSK11, BXL3, bZIP52, BZIP53, c-NAD-MDH1, CAF1b,
CALS1, CAT2, CBF4, CBL1, CCB3, CCoAOMT1, CCP2, CCR1, CCT2, CDF2, CEJ1, CER1, CID6, CIPK12, CIPK15, CIPK16, ckl4, CKS, CKX7, CLE27, CLE3, CLT2, CML37, CNGC3, CNX2,
CNX3, CNX7, COR27, COR314-TM2, CORI3, CP1, CP33, CPD, CPFTSY, CPI1, CPISCA, CPK15, CPK5, CPL3, CPL5, CRK2, CRK27, CRK3, CRK36, CRK41, CRR22, CRR3, CRR42, CRT1a, CRT1b,
CRY3, CSLA11, CSLC6, CSLE1, CSP3, CTF7, CXIP4, CYCD1;1, CYCD7;1, CYP704B1, CYP705A20, CYP705A5, CYP712A1, CYP71A13, CYP71B14, CYP71B24, CYP71B3, CYP72A13, CYP72A15, CYP76C1, CYP81D11, CYP86C4, CYP89A5, CYP89A6, CYP91A2,
CYP96A5, CYP97A3, DAA1, DAL1, DCF, DCL2, DEAR2, DER1, DES-1-LIKE, DGD1, DGK2, DGK3, DHAR2, DHDPS1, DJ1A, DJ1B, DL1E, DMR6, DOF4.7, DOGT1, DREB2C, DSPTP1, DUF6, DVL21, EBF1,
EBS1, EC1.2, ECA4, ECP63, EDA31, EDA8, EDR2, EIF3K, EIF4A-2, EIF4A1, eIF4E3, ELF4-L4, EMB2271, emb2386, EMB269, EMB2766, EMB2771, EMB3120, EME1B, ENODL7, ENODL8, EPC1, ERD2, ERF-1, ERF10,
ERF12, ERF15, ERF2, ESL1, ETFQO, ETP1, ETR1, EXL3, EXLA2, EXO70H4, EXO84B, FACE2, FAD6, FAD7, FBS1, FEY, FH6, FHY1, FIM1, FKBP13, FKD1, FKF1, FLC, FMO, FNR2,
FOLB2, FRD3, FRL2, FRS3, FUC95A, FUT4, FZL, GALS2, GALS3, GAMMA-H2AX, GAMT1, GATA15, GATA19, GATA27, GBF2, GBF3, GDPD2, GDPD5, GEA6, GGH3, GGT4, GH3.3, GH3.4, GH9A1, GI,
GIP1, GLR1.3, GLR2.2, GLR2.4, GLYI4, GMI1, GolS10, GolS6, GPP1, GPX6, GRI, GRP2, GRP3S, GRX480, GRXS13, GS1, GSA2, GSTF8, GSTU1, GSTU19, GSTU21, GSTU22, GSTU24, GSTU25, GSTU7,
GulLO3, HAC2, HAI1, HAI2, HAOX2, HB-7, HB16, HB28, HBT, HCEF1, HCF152, HD2B, HDA9, HDG12, HDG3, hemb2, HEME2, HGO, HHP5, HISN5B, HK5, HON5, HPR, HSA32, HSFA3,
HSI2, HSL1, HST, HTB11, HUA1, HUA2, HYR1, IAA16, IBR10, IDH-V, IGMT5, IKU1, INDH, IQD13, IQD22, IQD5, IRX14-L, ISU1, ITPK1, IWS1, JAC1, KAI2, KCO1, KCO2, KNAT4,
KNAT6, KRP6, KUP3, LAC13, LACS7, LACS9, LBD1, LBD11, LBD18, LBD20, LBD31, LBD37, LCR75, LCV2, LDOX, LEA, LEA7, LHCB2.3, LHCB6, LHT7, LOG5, LPA1, LPA3, LPAT5, LSU3,
LURP1, LYK4, MAC5A, MAC5B, MAPKKK14, MAPKKK17, MAPKKK18, MAPKKK6, MAPKKK7, MAX2, MBD4, MBD7, MCCA, MEE15, MEE18, MEE3, MEF18, MEF20, MFP2, MGH3, MGT1, MGT7, MIOX1, MIR158a, MIR158b,
MIR164c, MIR165a, MIR172b, MIR391, MIR416, MIR419, MIR420, MLO11, MLP165, MNS2, MPK20, MPK3, MRE11, MRL1, MRL7, MRPL11, MS5, MT1B, MUR1, MUR3, MYB105, MYB12, MYB22, MYB23, MYB30,
MYB3R-3, MYB43, MYB4R1, MYB5, MYB61, NAC004, NAC006, NAC012, NAC014, NAC032, NAC042, NAC047, NAC076, NAC083, NAC089, NAC102, NADK1, NAGK, NCBP, NDT1, NDT2, NF-YA1, NF-YB11, NF-YB5, NF-YC9,
NHX8, NIMIN-2, NIMIN1, NIP1;2, NIP2, NPG1, NPL41, NPR3, NPR4, NPY3, NRP2, NTF2A, NTL8, NUDT10, OFP7, OLEO1, OPR1, ORA59, ORG1, ORP1C, ORP3B, OTLD1, OTP81, OVA5, p24beta2,
P40, PA200, PABN1, PANC, PAP24, PATL1, PBA1, PC1, PCAP1, PCC1, PCME, PDIL1-1, PDIL2-2, PDV2, PEN3, PERK14, PETE1, PEX12, PFD6, PFI, PGLCT, PGR5-LIKE A, PID, PIN4, PIN5,
PIP5K6, PLAT2, Plsp2A, PMDH1, PMSR4, PNC2, POP2, PP2-A13, PP2-A15, PP2-A8, PP5.2, PPa2, PPC1, PR1, PRA1.A3, PRN, PRPL28, PRR1, PRR3, PRR5, PRR7, PRS, PSAE-1, PSAE-2, PSAN,
PSB28, PSBO2, PSI-P, PSRP3/1, PSY1, PTAC12, PTAC18, PTAC3, PUM18, PUM19, PUM22, PUP10, PYL7, PYRB, QWRF2, RAB1A, RAB1C, RAB28, RABA4a, RABG3B, RAC2, RAD9, RALFL32, RANBP1, RAS1,
RCA, RCI3, RDM1, RDR1, REN1, RFL1, RFNR2, RH1, RHA1A, RHA1B, RHD1, RHL2, RIBA2, RIBA3, RIPK, RKP, RLK, RLK902, RLP1, RLP16, RLP26, RLP57, RMA2, ROPGEF7, RPA70C,
RPB5E, RPC14, RPF3, RPL10B, RPL27, RPS15AD, RTFL6, RTM2, SAD2, SAH7, SAR1B, scpl29, SCPL34, SCRL7, SCY2, SDD1, SDG14, SDR3, SEC22, SEN2, SERAT2;1, SESA2, SESA3, SESA5, SETH1,
SFH12, SHL1, SIB1, SIB2, SIP1, SIRANBP, SIZ1, SKIP5, SKIP6, SLD1, SMB, SMO1-2, SNOR37-2, SNRK2.3, SNX2b, SOUL-1, SPA1, SPHK1, SPHK2, SPK1, SPPA, SPPL2, SPS2F, SPY, SQE6,
SQP1, SQS1, SRF2, SRF3, SRG3, SRPK4, SSI2, SSP5, ST2B, STM, STP14, STV1, STY17, STY8, SULTR3;1, SUO, SWEET11, SWEETIE, SYP121, SYP43, SYP61, TADA, TAF11b, TAF14, TAR1,
TAS1A, TAS1B, TAS3, TBL22, TBL42, TBP1, TCH2, TCP15, TET14, TET3, TGA7, TGG1, THA2, THIC, Tic22-III, TIL2, TIM10, TIN1, TIR1, TOC1, TOC132, TOZ, TPK4, TPPG, TPR2,
TPR6, TRFL5, TRFL8, TRM17, TRS120, TRX-M4, TSF, TSO1, TTL, TTL4, U3D, U60.1F, UBC32, UBC35, UBP24, UCP3, UGE1, UGT73B1, UGT73B3, UGT73B4, UGT73B5, UGT73D1, UGT75B1, UGT76B1, UGT88A1,
UMAMIT20, UMAMIT3, UMAMIT32, UMAMIT36, UNE11, UNE18, UNE5, UPL7, URE, URH1, UVH3, VAB1, VHP2;2, VIT1, WAKL2, WAKL4, WNK6, WR3, WRKY46, WRKY47, WRKY51, WRKY54, WRKY62, WRKY67, WRKY70,
WRKY75, XF1, XRCC2, XRCC4, YSL5, YUC8, ZIGA4, ZIP4, ZIP6, ZIP7, ZYP1b

Family: bZIP
Product: bZIP transcription factor family protein
GEO sample: GSM1925789
